Organism: Homo sapiens
Source: SMPDB, Enrichment Map gene sets

Genes (8):
GNAQ, GNB1, GNG2, HRH1, ITPR1, NFKB1, PLCB1, PRKCB

Pathway: Fexofenadine H1-Antihistamine Action
Identifier: SMP0060218
